# Proton Transmembrane Transporter Activity (GO:0015078)

Organism: Homo sapiens
Source: Enrichr library GO Molecular Function 2026
Set type: genes annotated to a Gene Ontology molecular function
Resource: http://www.geneontology.org/

Genes (52):
- ATP5F1B (ATP synthase F1 subunit beta)
- ATP5MC1 (ATP synthase membrane subunit c locus 1)
- ATP6V0A1 (ATPase H+ transporting V0 subunit a1)
- ATP6V0A2 (ATPase H+ transporting V0 subunit a2)
- ATP6V0A4 (ATPase H+ transporting V0 subunit a4)
- ATP6V0B (ATPase H+ transporting V0 subunit b)
- ATP6V0C (ATPase H+ transporting V0 subunit c)
- ATP6V0D1 (ATPase H+ transporting V0 subunit d1)
- ATP6V0D2 (ATPase H+ transporting V0 subunit d2)
- ATP6V0E1 (ATPase H+ transporting V0 subunit e1)
- ATP6V0E2 (ATPase H+ transporting V0 subunit e2)
- ATP6V1A (ATPase H+ transporting V1 subunit A)
- ATP6V1B1 (ATPase H+ transporting V1 subunit B1)
- ATP6V1B2 (ATPase H+ transporting V1 subunit B2)
- ATP6V1C1 (ATPase H+ transporting V1 subunit C1)
- ATP6V1C2 (ATPase H+ transporting V1 subunit C2)
- ATP6V1D (ATPase H+ transporting V1 subunit D)
- ATP6V1E1 (ATPase H+ transporting V1 subunit E1)
- ATP6V1E2 (ATPase H+ transporting V1 subunit E2)
- ATP6V1F (ATPase H+ transporting V1 subunit F)
- CLCN7 (Cl-/H+ antiporter 7)
- CTNS (cystinosin, lysosomal cystine transporter)
- DMAC2L (distal membrane arm assembly component 2 like)
- MT-ATP6 (mitochondrially encoded ATP synthase 6)
- NOX5 (NADPH oxidase 5)
- OTOP1 (otopetrin 1)
- OTOP2 (otopetrin 2)
- OTOP3 (otopetrin 3)
- SLC11A1 (solute carrier family 11 member 1)
- SLC11A2 (solute carrier family 11 member 2)
- SLC18A1 (solute carrier family 18 member A1)
- SLC18A2 (solute carrier family 18 member A2)
- SLC18A3 (solute carrier family 18 member A3)
- SLC18B1 (solute carrier family 18 member B1)
- SLC25A11 (solute carrier family 25 member 11)
- SLC25A12 (solute carrier family 25 member 12)
- SLC25A13 (solute carrier family 25 member 13)
- SLC25A14 (solute carrier family 25 member 14)
- SLC25A27 (solute carrier family 25 member 27)
- SLC25A4 (solute carrier family 25 member 4)
- SLC32A1 (solute carrier family 32 member 1)
- SLC46A1 (solute carrier family 46 member 1)
- SLC47A1 (solute carrier family 47 member 1)
- SLC47A2 (solute carrier family 47 member 2)
- SLC4A11 (solute carrier family 4 member 11)
- SLC7A11 (solute carrier family 7 member 11)
- STING1 (stimulator of interferon response cGAMP interactor 1)
- TCIRG1 (T cell immune regulator 1, ATPase H+ transporting V0 subunit a3)
- TMEM175 (transmembrane protein 175)
- UCP1 (uncoupling protein 1)
- UCP2 (uncoupling protein 2)
- UCP3 (uncoupling protein 3)
